PMC3295030 F1
Homo sapiens, Enrichr library PFOCR Pathways 2023

Study: PMC3295030
Set type: genes read from a pathway figure of a published paper
Resource: https://pfocr.wikipathways.org/

Genes (11):
IRS4, IRS2, IST1, PDK1, ELK1, AKT2, PTEN, IRS1, AKT3, AKT1, GRB2
